HuBMAP ASCT+B Annotations
Organism: Homo sapiens
Source: Harmonizome
Anatomical structure and cell type biomarker annotations from the HuBMAP ASCT+B tables

LEF1, NDST4, OTX2 (Brain_CT2_Splat 360)
VIPR2 (Brain_CT2_ULIT 134)
CD44, ENG, NT5E, THY1 (Placenta_CT1_mesenchymal stromal cell of Wharton's jelly)
NOS1 (Peripheral nervous system_CT3_pelvic ganglion nNOS/VAChT neuron)
ITGAX (Liver_CT1_plasmacytoid Dendritic cell)
RPRM (Brain_CT2_Exc L3-5 RORB RPRM)
EPCAM, FUT4, KRT18, KRT19 (Placenta_CT1_endometrial epithelial cell)
CFTR, CYP2A7, HAL (Liver_CT1_periportal hepatocyte)
FCGBP, PIGR, SCGB3A1 (Prostate gland_CT1_club epithelia)
RELN (Brain_CT2_URL 310)
GLP1R, ST18, TAC3 (Brain_CT2_Splat 409)
CDH1, GATA3, KRT8 (Kidney_CT1_Collecting Duct Cell)
GABRQ, LRP2 (Brain_CT2_L5ET 117)
ALDOB, CUBN, GATM, LRP2, SLC13A1 (Kidney_CT1_Proximal Tubule Epithelial Cell)
CASZ1, LAMA3 (Brain_CT2_EMSN 225)
NPFFR2, PAX6, PRLR (Brain_CT2_EMSN 234)
CD3D, CD8A, GZMB, GZMK, TIA1 (Lymph node_CT1_T Cytotoxic Cell)
SERPINE2 (Brain_CT2_Exc L2 LINC00507 GLRA3)
NDNF, SLC4A11 (Brain_CT2_CBI 300)
PCP2 (Brain_CT2_Misc 314)
CCNG2, IGFBP5 (Brain_CT2_Inh L1-3 VIP HSPB6)
CD8A, GNLY, GZMB, PRF1 (Spleen_CT1_Cytotoxic T Cell)
EBF3, HTR2C, NXPH2, SLC6A5 (Brain_CT2_Splat 380)
HTR3A (Brain_CT2_Inh L1-2 VIP HTR3A)
PTHLH (Brain_CT2_LLC 265)
CBLN4, NPY, TAC3 (Brain_CT2_MGE 244)
COL10A1, IBSP, SPP1 (Knee_CT2_Hypertrophic Chondrocyte)
PCOLCE2 (Brain_CT2_Exc L6 FEZF2 POGK)
GATA3, LMX1B, SEMA3D (Brain_CT2_Splat 396)
BDNF, CRH, NPFFR2 (Brain_CT2_Exc L5 THEMIS FGF10)
